glucagon receptor activity
Xenopus laevis, Gene Ontology annotations

Combining with glucagon and transmitting the signal across the membrane by activating an associated G-protein; promotes the exchange of GDP for GTP on the alpha subunit of a heterotrimeric G-protein complex.

Identifier: GO:0004967
Parent terms: is a G protein-coupled peptide receptor activity
Aspect: molecular function
Evidence codes: IEA electronic annotation

Genes annotated directly (1):
- gcgr.L (glucagon receptor L homeolog): enables, IEA
